Organism: Homo sapiens
Source: miEAA, miRTarBase mature

microRNAs (37):
- hsa-miR-1249-5p
- hsa-miR-1273h-5p
- hsa-miR-1304-5p
- hsa-miR-149-3p
- hsa-miR-193b-5p
- hsa-miR-30b-3p
- hsa-miR-3130-3p
- hsa-miR-3170
- hsa-miR-3192-5p
- hsa-miR-320e
- hsa-miR-3689a-3p
- hsa-miR-3689b-3p
- hsa-miR-3689c
- hsa-miR-4252
- hsa-miR-4427
- hsa-miR-4438
- hsa-miR-4728-5p
- hsa-miR-4731-5p
- hsa-miR-498-5p
- hsa-miR-5008-5p
- hsa-miR-500b-3p
- hsa-miR-512-3p
- hsa-miR-5589-5p
- hsa-miR-6089
- hsa-miR-6757-5p
- hsa-miR-6765-5p
- hsa-miR-6779-5p
- hsa-miR-6780a-5p
- hsa-miR-6785-5p
- hsa-miR-6797-5p
- hsa-miR-6799-5p
- hsa-miR-6807-5p
- hsa-miR-6855-5p
- hsa-miR-6883-5p
- hsa-miR-7106-5p
- hsa-miR-7151-3p
- hsa-miR-7155-5p

microRNA set: ZNF491
